# Akinetic Petit Mal

Organism: Homo sapiens
Source: Harmonizome dataset DisGeNET Gene-Disease Associations
Set type: disease
Association: gene-disease associations curated from genetic association studies
Measurement: genetic association by data aggregation from genome-wide association and other genetic association studies

Genes (7):
EFHC1, KCNK9, JRK, CACNA2D2, GABRB3, CACNA1H, CACNA1A

Link: https://www.disgenet.org/browser/0/1/0/C0001890
